Gene set: hydrogen peroxide metabolic process (GO:0042743)
Species: Caenorhabditis elegans
Database: WormEnrichr library GO Biological Process GeneRIF
Set type: genes linked to the term through PubMed papers that mention both

Genes (9):
- gur-3 (Gustatory receptor family protein 3)
- ttr-33 (Transthyretin-like protein 33)
- hlh-30 (Helix-loop-helix protein 30)
- glit-1 (Neuroligin-like protein glit-1)
- crt-1 (Calreticulin)
- sod-2 (Superoxide dismutase)
- lite-1 (High-energy light unresponsive protein 1)
- fmo-2 (Flavin-containing monooxygenase)
- tald-1 (Transaldolase)
